Organism: Homo sapiens
Source: DGIdb

Targets (6):
- AKT1 (AKT serine/threonine kinase 1): inhibitor, modulator; ChEMBL, GuideToPharmacology, MyCancerGenome, TdgClinicalTrial
- AKT2 (AKT serine/threonine kinase 2): inhibitor, modulator; ChEMBL, GuideToPharmacology, TdgClinicalTrial
- AKT3 (AKT serine/threonine kinase 3): inhibitor, modulator; ChEMBL, GuideToPharmacology, TTD, TdgClinicalTrial
- AR (androgen receptor): DTC
- SMAD3 (SMAD family member 3): DTC
- UBE2T (ubiquitin conjugating enzyme E2 T): TTD

Compound: MK-2206
